Organism: Mus musculus
Source: CellMarker 2.0
Tissue: Meninge
Condition: normal

Marker genes (4):
- Cd8a (CD8 subunit alpha): experiment (PMID 34479995)
- Nkg7 (natural killer cell group 7 sequence): experiment (PMID 34479995)
- Cd3e (CD3 antigen, epsilon polypeptide): experiment (PMID 34479995)
- Ccl5 (C-C motif chemokine ligand 5): experiment (PMID 34479995)

Cell type: CD8+ T cell, Meninge
Cell Ontology: CL:0000625
Papers: Bcl6 controls meningeal Th17-B cell interaction in murine neuroinflammation. Proceedings of the National Academy of Sciences of the United States of America 2021 (PMID 34479995)
